Gene set: neural tube
Species: Danio rerio
Database: FishEnrichr library Anatomy GeneRIF Predicted zscore
Set type: genes predicted for the term from their co-expression with genes already linked to it

Genes (49):
- ascl1a (achaete-scute family bHLH transcription factor 1a)
- ascl1b (achaete-scute family bHLH transcription factor 1b)
- boc (BOC cell adhesion associated, oncogene regulated)
- cdh2 (cadherin 2, type 1, N-cadherin (neuronal))
- cdon (cell adhesion associated, oncogene regulated)
- col4a5 (collagen type IV alpha 5 chain)
- col4a6 (collagen, type IV, alpha 6)
- crabp2a (cellular retinoic acid binding protein 2, a)
- cyp26c1 (cytochrome P450 family 26 subfamily C member 1)
- dbx1b (developing brain homeobox 1b)
- dla (deltaA)
- dld (deltaD)
- dmbx1a (diencephalon/mesencephalon homeobox 1a)
- epha4a (eph receptor A4a)
- fbn3 (fibrillin 3)
- fgfr2 (fibroblast growth factor receptor 2)
- fras1 (Fraser extracellular matrix complex subunit 1)
- frem1b (Fras1 related extracellular matrix 1b)
- gbx2 (gastrulation brain homeobox 2)
- gli1 (GLI family zinc finger 1)
- gli2a (GLI family zinc finger 2a)
- gli2b (GLI family zinc finger 2b)
- greb1 (growth regulating estrogen receptor binding 1)
- her8a (hairy-related 8a)
- hoxd4a (homeobox D4a)
- isl2a (ISL LIM homeobox 2a)
- lama1 (laminin subunit alpha 1)
- lamb1a (laminin subunit beta 1a)
- mdka (midkine a)
- meis1b (Meis homeobox 1 b)
- neurog1 (neurogenin 1)
- notch3 (notch receptor 3)
- nr2e1 (nuclear receptor subfamily 2, group E, member 1)
- nr2f1a (nuclear receptor subfamily 2, group F, member 1a)
- nrarpa (NOTCH regulated ankyrin repeat protein a)
- otx2b (orthodenticle homeobox 2b)
- pitx3 (paired-like homeodomain 3)
- pou3f2b (POU class 3 homeobox 2b)
- ptch2 (patched 2)
- six3b (SIX homeobox 3b)
- smo (smoothened, frizzled class receptor)
- sox11a (SRY-box transcription factor 11a)
- sox2 (SRY-box transcription factor 2)
- tfap2a (transcription factor AP-2 alpha)
- vangl2 (VANGL planar cell polarity protein 2)
- yap1 (Yes1 associated transcriptional regulator)
- zbtb16a (zinc finger and BTB domain containing 16a)
- znf503 (zinc finger protein 503)
- znf703 (zinc finger protein 703)
